GO term: pentose transmembrane transport
Species: Canis lupus familiaris
Database: Gene Ontology annotations
Description: The process in which pentose is transported across a lipid bilayer, from one side of a membrane to the other. A pentose is any aldose with a chain of five carbon atoms in the molecule.
Identifier: GO:0015750
Parent terms: is a monosaccharide transmembrane transport
Aspect: biological process
Evidence codes: IDA direct assay

Genes annotated directly (1):
- SLC5A3 (solute carrier family 5 member 3): involved in, IDA (has input L-xylose) PMID:7537337
